Organism: Rattus norvegicus
Source: Rat Genome Database disease ontology annotations
Evidence codes: ISO sequence orthology

Genes annotated directly (1):
- Tubb1 (tubulin, beta 1 class VI): ISO from CTD; ISO from OMIM; ISO from ClinVar PMID:18849486

Disease: autosomal dominant isolated macrothrombocytopenia 1
A thrombocytopenia that is characterized by macrothrombocytopenia with normal platelet aggregation and has material basis in autosomal dominant inheritance of mutation in the tubulin beta-1 (TUBB1) gene on chromosome 20q13.3.
Identifier: DOID:0090102
Synonyms: autosomal dominant macrothrombocytopenia TUBB1-related; MACTHC1; TUBB1-RELATED CONDITION
Parent terms: is a autosomal dominant disease; is a Isolated Macrothrombocytopenia
